Tropomyosin-related kinase A (TrkA)
Therapeutic Target Database, successful target

Gene: NTRK1
Synonyms: gp140trk; Tyrosine kinase receptor A; Tyrosine kinase receptor; Trk-A; TRKA; TRK1-transforming tyrosine kinase protein; TRK1 transforming tyrosinekinase protein; TRK; P140-TrkA; Neurotrophic tyrosine kinase receptor type 1; NGF-trk receptor type A; MTC; High affinity nerve growth factor receptor
Class: Kinase
EC number: EC 2.7.10.1
Function: High affinity receptor for NGF which is its primary ligand. Can also bind and be activated by NTF3/neurotrophin-3. However, NTF3 only supports axonal extension through NTRK1 but has no effect on neuron survival. Upon dimeric NGF ligand-binding, undergoes homodimerization, autophosphorylation and activation. Recruits, phosphorylates and/or activates several downstream effectors including SHC1, FRS2, SH2B1, SH2B2 and PLCG1 that regulate distinct overlapping signaling cascades driving cell survival and differentiation. Through SHC1 and FRS2 activates a GRB2-Ras-MAPK cascade that regulates cell differentiation and survival. Through PLCG1 controls NF-Kappa-B activation and the transcription of genes involved in cell survival. Through SHC1 and SH2B1 controls a Ras-PI3 kinase-AKT1 signaling cascade that is also regulating survival. In absence of ligand and activation, may promote cell death, making the survival of neurons dependent on trophic factors. Receptor tyrosine kinase involved in the development and the maturation of the central and peripheral nervous systems through regulation of proliferation, differentiation and survival of sympathetic and nervous neurons.

Drugs by highest clinical status
Approved: Repotrectinib (inhibitor); Larotrectinib (inhibitor); Entrectinib (inhibitor)
Phase 3: MIM-D3 (agonist)
Phase 2: SNA-120 (inhibitor); CT 327 (inhibitor)
Phase 1/2: ONO-7579 (inhibitor)
Phase 1: LOXO-195 (inhibitor); VMD-928; DS-6051 (inhibitor); PLX7486 (inhibitor); Altiratinib (inhibitor)
Patented: Pyrazolo[1,5-a]pyrimidine derivative 17 (inhibitor); PMID28270021-Compound-WO2016054807Example82 (inhibitor); N-acylpiperidine ether derivative 4 (inhibitor); Pyrrolidinyl urea derivative 11 (inhibitor); N-acylpiperidine ether derivative 1 (inhibitor); PMID28270021-Compound-WO2014152663 701 (inhibitor); Pyrrolo[2,3-b]pyridine derivative 3 (inhibitor); N-acylpiperidine ether derivative 7 (inhibitor); N-arylmethyl-N-phenyl cyclic urea derivative 2 (inhibitor); PMID28270021-Compound-WO2013009582Example16 (inhibitor); N-acylpiperidine ether derivative 5 (inhibitor); Pyrazolo[1,5-a]pyrimidine derivative 25 (inhibitor); Five membered heterocyclic benzamide derivative 2 (inhibitor); N-acylpiperidine ether derivative 6 (inhibitor); Six-membered heterocyclic benzamide derivative 6 (inhibitor); Pyrazolo[1,5-a]pyrimidine derivative 24 (inhibitor); Imidazo[1,2-b]pyridazine derivative 7 (inhibitor); N-acylpiperidine ether derivative 2 (inhibitor); PMID28270021-Compound-WO2014078408Example1 (inhibitor); Pyrazolo[1,5-a]pyrimidine derivative 19 (inhibitor); Six-membered heterocyclic benzamide derivative 7 (inhibitor); PMID28270010-Compound-Figure16-a (inhibitor); Pyrazolo[1,5-a]pyrimidine derivative 18 (inhibitor); Pyrrolo[2,3-b]pyridine derivative 2 (inhibitor); Pyrazolo[1,5-a]pyrimidine derivative 23 (inhibitor); Thiadiazolyl carboxamide derivative 1 (inhibitor); Pyrrolidinyl urea derivative 9 (inhibitor); Bicyclic heteroaryl benzamide derivative 9 (inhibitor); Bicyclic heteroaryl benzamide derivative 6 (inhibitor); PMID28270021-Compound-WO2010077680 811 (antagonist); Six-membered heterocyclic benzamide derivative 3 (inhibitor); N-acylpyrrolidine ether derivative 2 (inhibitor); PMID28270021-Compound-WO2016054807Example71 (inhibitor); Pyrazolo[1,5-a]pyrimidine derivative 27 (inhibitor); Ureido-phenyl-substituted triazine derivative 1 (inhibitor); Pyrazolo[1,5-a]pyrimidine derivative 26 (inhibitor); Pyrrolidinyl urea derivative 8 (inhibitor); Pyrazolo[1,5-a]pyrimidine derivative 15 (inhibitor); PMID28270021-Compound-WO2016054807Example80 (inhibitor); N,N-bis(5-pyrazoyl)urea derivative 1 (inhibitor); Pyrazolo[1,5-a]pyrimidine derivative 16 (inhibitor); N-(phenylpyrazolyl)benzamide derivative 1 (inhibitor); Tri-substituted urea derivative 2 (inhibitor); Five membered heterocyclic benzamide derivative 3 (inhibitor); Pyrazolo[1,5-a]pyrimidine derivative 21 (inhibitor); PMID28270010-Compound-Figure17-3 (inhibitor); Pyrazolo[1,5-a]pyridine derivative 1 (inhibitor); Imidazo[1,2-b]pyridazine derivative 5 (inhibitor); Pyrrolo[3,2-c]pyridine derivative 1 (inhibitor); Bicyclic heteroaryl benzamide derivative 8 (inhibitor); Six-membered heterocyclic benzamide derivative 4 (inhibitor); PMID28270021-Compound-WO2010077680 803 (antagonist); Bicyclic heteroaryl benzamide derivative 2 (inhibitor); PMID28270021-Compound-WO2010077680 481 (antagonist); Imidazo[1,2-b]pyridazine derivative 4 (inhibitor); Six-membered heterocyclic benzamide derivative 2 (inhibitor); Pyrazolo[1,5-a]pyrimidine derivative 14 (inhibitor); Bicyclic heteroaryl benzamide derivative 1 (inhibitor); PMID28270021-Compound-WO2013161919Example85-117 (inhibitor); N-arylmethyl-N-phenyl cyclic urea derivative 1 (inhibitor)
Patented: Pyrrolidinyl urea derivative 10 (inhibitor); Bicyclic heteroaryl benzamide derivative 4 (inhibitor); PMID28270021-Compound-WO2010077680 103 (antagonist); Pyrrolidinyl urea derivative 6 (inhibitor); Pyrrolidinyl urea derivative 2 (inhibitor); Thiazole derivative 4 (inhibitor); Pyrrolidinyl urea derivative 12 (inhibitor); Pyrrolidinyl urea derivative 4 (inhibitor); PMID28270021-Compound-WO2010077680 495 (antagonist); Bicyclic heteroaryl benzamide derivative 5 (inhibitor); Pyrrolidinyl urea derivative 3 (inhibitor); PMID28270021-Compound-WO2016054807Example112 (inhibitor); Pyrrolidinyl urea derivative 5 (inhibitor); Triazolo[4,3-b]pyridazine derivative 2 (inhibitor); Bicyclic heteroaryl benzamide derivative 7 (inhibitor); Bicyclic heteroaryl benzamide derivative 3 (inhibitor); Pyrazolo[4,3-h]quinazoline-3-carboxamide derivative 1 (inhibitor); PMID28270010-Compound-Figure17-1 (inhibitor); Pyrrolo[2,3-b]pyridine derivative 1 (inhibitor); PMID28270021-Compound-WO2010077680 201 (antagonist); PMID28270021-Compound-WO2014129431Example8-1 (inhibitor); Pyrazolo[4,3-c]pyridine derivative 1 (inhibitor); Pyrido[3,2-d]pyrimidine derivative 2 (inhibitor); Pyrrolo[2,3-d]pyrimidine derivative 3 (inhibitor); PMID28270021-Compound-WO2010077680 109 (antagonist); Five membered heterocyclic benzamide derivative 1 (inhibitor); PMID28270010-Compound-Figure17-2 (inhibitor); Pyrazolo[1,5-a]pyrimidine derivative 22 (inhibitor); Pyrido[3,2-d]pyrimidine derivative 3 (inhibitor); PMID28270021-Compound-WO2015042088Example11 (inhibitor); Six-membered heterocyclic benzamide derivative 5 (inhibitor); Tri-substituted urea derivative 1 (inhibitor); Ureido-phenyl-substituted triazine derivative 2 (inhibitor); Pyrazolo[1,5-a]pyridine derivative 2 (inhibitor); PMID28270021-Compound-WO2015042088Example12 (inhibitor); Imidazo[1,2-b]pyridazine derivative 6 (inhibitor); PMID28270010-Compound-Figure16-b-1 (inhibitor); Imidazo pyridine derivative 1 (inhibitor); Pyrrolidinyl urea derivative 7 (inhibitor); N-acylpiperidine ether derivative 3 (inhibitor); N-acylpyrrolidine ether derivative 1 (inhibitor); PMID28270021-Compound-WO2013009582Example76 (inhibitor); PMID28270010-Compound-Figure16-b-2 (inhibitor); PMID28270021-Compound-WO2014078408Example26 (inhibitor); Pyrazolo[1,5-a]pyrimidine derivative 20 (inhibitor); Pyrrolidinyl urea derivative 13 (inhibitor); Six-membered heterocyclic benzamide derivative 1 (inhibitor); Imidazo[1,2-b]pyridazine derivative 2 (inhibitor); Imidazo[1,2-b]pyridazine derivative 3 (inhibitor); Benzimidazole derivative 6 (inhibitor); Imidazo[1,2-b]pyridazine derivative 1 (inhibitor); PMID28270010-Compound-Figure24-a (inhibitor); PMID28270021-Compound-WO2016054807Example1 (inhibitor); PMID28270010-Compound-Figure24-b (inhibitor); Pyrrolo[2,3-d]pyrimidine derivative 4 (inhibitor); 3-amino-5-benzyl-substituted indazole derivative 1 (inhibitor); PMID28270010-Compound-Figure5-1 (inhibitor); PMID28270021-Compound-WO2015042088Example4 (inhibitor); PMID28270010-Compound-Figure5-2 (inhibitor); PMID28270010-Compound-Figure5-3 (inhibitor)
Patented: Azaindazole amide derivative 1 (inhibitor)
Discontinued in Phase 1: AZD6918 (inhibitor)
Preclinical: FX-007 (inhibitor)
Investigative: K-252a analogue (inhibitor); GW-5074 (inhibitor); CEP-6331 (inhibitor); CEP-5104 (inhibitor)
